ZNF408 (Homo sapiens): relations recorded in curated interaction databases

ZNF408 interacts with AEBP2 (IntAct/BioGRID) [PMID 32296183]; AEN (IntAct/BioGRID) [PMID 32296183]; AGGF1 (IntAct/BioGRID) [PMID 28514442]; AMER1 (IntAct/BioGRID) [PMID 28514442, 33961781]; ANAPC2 (IntAct/BioGRID) [PMID 28514442, 33961781]; APC (IntAct/BioGRID) [PMID 28514442, 33961781]; APOBEC3C (IntAct/BioGRID) [PMID 32296183]; APPBP2 (IntAct/BioGRID) [PMID 28514442]; ATRN (BioGRID) [PMID 15231747]; AURKB (BioGRID) [PMID 31586073]; BAHD1 (IntAct/BioGRID) [PMID 32296183]; CALCOCO2 (IntAct/BioGRID/HPRD) [PMID 16189514, 32296183]; CCDC136 (BIND/IntAct/BioGRID) [PMID 15231747, 32296183]; CDC16 (IntAct/BioGRID) [PMID 28514442]; CDC23 (IntAct/BioGRID) [PMID 28514442]; CDC27 (IntAct/BioGRID) [PMID 28514442, 33961781]; CENPB (IntAct/BioGRID) [PMID 28514442, 33961781]; CEP70 (IntAct/BioGRID/HPRD) [PMID 16189514, 19060904, 25416956, 32296183]; CHAF1A (BIND/IntAct/BioGRID/HPRD) [PMID 15231747]; CHAMP1 (IntAct/BioGRID) [PMID 28514442, 33961781]; CIT (BioGRID) [PMID 31586073]; CRELD1 (BioGRID) [PMID 15231747]; CUL7 (IntAct/BioGRID) [PMID 28514442, 33961781]; CXXC1 (IntAct/BioGRID) [PMID 28514442, 33961781]; CYSRT1 (IntAct/BioGRID) [PMID 32296183].
ZNF408 interacts with DAP3 (IntAct/BioGRID) [PMID 28514442]; DDX56 (BIND/IntAct/BioGRID/HPRD) [PMID 15231747]; DVL3 (IntAct/BioGRID/HPRD) [PMID 16189514, 32296183]; EFEMP1 (IntAct/BioGRID) [PMID 28514442, 33961781]; ERBIN (IntAct/BioGRID) [PMID 28514442, 33961781]; EXOSC2 (BIND/IntAct/BioGRID/HPRD) [PMID 15231747]; FBLN2 (BioGRID) [PMID 15231747]; FBLN5 (IntAct/BioGRID) [PMID 28514442, 33961781]; FBN1 (IntAct/BioGRID) [PMID 28514442, 33961781]; FBN2 (IntAct/BioGRID) [PMID 28514442, 33961781]; FBXW8 (IntAct/BioGRID) [PMID 28514442, 33961781]; FHL2 (IntAct/BioGRID) [PMID 18255255]; FHL5 (IntAct/BioGRID) [PMID 32296183]; FRAS1 (IntAct/BioGRID) [PMID 28514442, 33961781]; FSD2 (IntAct/BioGRID) [PMID 32296183]; GIPC1 (BIND/IntAct/BioGRID/HPRD) [PMID 15231747]; GNPDA1 (HPRD) [PMID 16189514]; GPATCH2L (IntAct/BioGRID) [PMID 25416956]; GRN (IntAct/BioGRID) [PMID 28514442, 33961781]; HNRNPK (IntAct/BioGRID) [PMID 32296183]; HOXA5 (IntAct/BioGRID) [PMID 20211142]; HOXB9 (IntAct/BioGRID) [PMID 20211142]; HSPG2 (IntAct/BioGRID) [PMID 28514442, 33961781]; ID3 (IntAct/BioGRID) [PMID 18255255]; KCTD9 (IntAct/BioGRID) [PMID 32296183].
ZNF408 interacts with KHDRBS3 (IntAct/BioGRID) [PMID 16189514, 32296183]; KIAA0232 (IntAct/BioGRID) [PMID 28514442]; KIF14 (BioGRID) [PMID 31586073]; KIF20A (BioGRID) [PMID 31586073]; KRT40 (IntAct/BioGRID) [PMID 32296183]; KRTAP1-1 (IntAct/BioGRID) [PMID 32296183]; KRTAP10-7 (IntAct/BioGRID) [PMID 32296183]; KRTAP10-8 (IntAct/BioGRID) [PMID 32296183]; KRTAP12-2 (IntAct/BioGRID) [PMID 32296183]; KRTAP12-3 (IntAct/BioGRID) [PMID 32296183]; KRTAP4-12 (IntAct/BioGRID/HPRD) [PMID 16189514]; KRTAP5-9 (IntAct/BioGRID) [PMID 32296183]; LAMA1 (IntAct/BioGRID) [PMID 28514442]; LDLR (IntAct/BioGRID) [PMID 28514442, 33961781]; LDOC1 (IntAct/BioGRID/HPRD) [PMID 16189514, 19060904]; LRP1B (IntAct/BioGRID) [PMID 28514442, 33961781]; LRP2 (IntAct/BioGRID) [PMID 28514442, 33961781]; LRP4 (IntAct/BioGRID) [PMID 28514442, 33961781]; LSM2 (BIND/IntAct/BioGRID/HPRD) [PMID 14667819, 15231747]; LTBP1 (IntAct/BioGRID) [PMID 28514442, 33961781]; LTBP2 (BioGRID) [PMID 33961781]; LTBP4 (IntAct/BioGRID) [PMID 28514442, 33961781]; LZTS2 (IntAct/BioGRID) [PMID 28514442, 32296183, 33961781]; MDFI (IntAct/BioGRID/HPRD) [PMID 16189514, 19060904, 32296183]; MID2 (IntAct/BioGRID) [PMID 32296183].
ZNF408 interacts with MIF (BIND/IntAct/BioGRID/HPRD) [PMID 15231747]; MIPOL1 (IntAct/BioGRID) [PMID 28514442, 33961781]; MRPS7 (IntAct/BioGRID) [PMID 28514442, 33961781]; MRRF (IntAct/BioGRID) [PMID 32296183]; MTMR4 (IntAct/BioGRID) [PMID 28514442, 33961781]; MTUS2 (IntAct/BioGRID) [PMID 32296183]; NBPF19 (BioGRID) [PMID 32296183]; NELL2 (IntAct/BioGRID) [PMID 28514442, 33961781]; NINL (IntAct/BioGRID) [PMID 28514442, 33961781]; NOTCH2 (BioGRID) [PMID 33961781]; NOTCH2NLA (BioGRID) [PMID 32296183]; NOTCH2NLC (IntAct) [PMID 32296183]; NOTCH3 (IntAct/BioGRID) [PMID 28514442, 33961781]; PDE4DIP (IntAct/BioGRID) [PMID 25416956]; PDLIM4 (BIND/IntAct/BioGRID/HPRD) [PMID 15231747]; PICK1 (IntAct/BioGRID) [PMID 32296183]; PNMA2 (IntAct/BioGRID) [PMID 32296183]; PRAME (BioGRID) [PMID 15231747]; PRC1 (BioGRID) [PMID 31586073]; PRNP (IntAct/BioGRID) [PMID 18482256]; PRPF31 (IntAct/BioGRID) [PMID 25910212]; PSTPIP1 (IntAct/BioGRID) [PMID 32296183]; RALY (IntAct/BioGRID) [PMID 32296183]; RALYL (IntAct/BioGRID) [PMID 16189514]; RBM10 (IntAct/BioGRID) [PMID 32296183].
ZNF408 interacts with RBMY1F (IntAct/BioGRID) [PMID 32296183]; RBMY1J (IntAct/BioGRID) [PMID 32296183]; RNF123 (BioGRID) [PMID 29676528]; RNF139 (HPRD) [PMID 16189514]; RPS27A (IntAct/BioGRID) [PMID 28514442, 33961781]; SAP30BP (IntAct/BioGRID) [PMID 18255255]; SEPHS2 (IntAct/BioGRID) [PMID 28514442, 33961781]; SHCBP1 (IntAct/BioGRID) [PMID 28514442, 33961781]; SMYD2 (IntAct/BioGRID) [PMID 28514442, 33961781]; SORL1 (IntAct/BioGRID) [PMID 28514442, 33961781]; SPRED1 (IntAct/BioGRID) [PMID 32296183]; SSX2IP (IntAct/BioGRID) [PMID 32296183]; THAP1 (IntAct/BioGRID/HPRD) [PMID 16189514, 32296183]; TLE5 (IntAct/BioGRID) [PMID 32296183]; TOP3B (BIND/IntAct/BioGRID/HPRD) [PMID 15231747, 35748872]; TRIM23 (IntAct/BioGRID) [PMID 32296183]; TRIM41 (IntAct/BioGRID) [PMID 28514442, 32296183, 33961781]; TUBA3C (IntAct/BioGRID) [PMID 28514442, 33961781]; TUBA3D (IntAct) [PMID 28514442]; UBE2I (BioGRID) [PMID 32296183]; UPF2 (BIND/IntAct/BioGRID/HPRD) [PMID 15231747]; USP20 (BioGRID) [PMID 32296183]; USP9X (IntAct/BioGRID) [PMID 28514442, 33961781]; VLDLR (IntAct/BioGRID) [PMID 28514442, 33961781]; VWCE (BioGRID) [PMID 33961781].
ZNF408 interacts with WDCP (IntAct/BioGRID) [PMID 28514442, 33961781]; ZBTB26 (IntAct/BioGRID) [PMID 32296183]; ZBTB48 (IntAct/BioGRID) [PMID 32296183]; ZBTB8A (IntAct/BioGRID) [PMID 16189514, 32296183]; ZBTB8B (HPRD) [PMID 16189514]; ZBTB9 (IntAct/BioGRID) [PMID 20211142, 28514442, 33961781]; ZC4H2 (IntAct/BioGRID) [PMID 32296183]; ZMYND8 (IntAct/BioGRID) [PMID 28514442, 33961781]; ZNF212 (IntAct/BioGRID) [PMID 18255255]; ZNF317 (IntAct/BioGRID) [PMID 32296183]; ZNF330 (BIND/IntAct/BioGRID/HPRD) [PMID 15231747, 32296183]; ZNF331 (IntAct/BioGRID) [PMID 18255255]; ZNF460 (IntAct/BioGRID) [PMID 28514442]; ZNF473 (IntAct/BioGRID) [PMID 32296183]; ZNF526 (IntAct/BioGRID) [PMID 32296183]; ZNF592 (IntAct/BioGRID) [PMID 28514442, 33961781]; ZNF687 (IntAct/BioGRID) [PMID 28514442, 33961781]; ZNF764 (IntAct/BioGRID) [PMID 32296183]; ZNF792 (IntAct/BioGRID) [PMID 25416956, 32296183]; ZNF837 (IntAct/BioGRID) [PMID 32296183]; ZRANB1 (IntAct/BioGRID) [PMID 32296183].